# HINFP (histone H4 transcription factor) (part 2 of 2)

Organism: Homo sapiens
Source: GTRD 20.06
Method: at least one ChIP-seq meta-cluster of the factor in the promoter, -1000 to +100 bp from the transcription start site

Bound genes, continued:
CBX8, AL136301.1, RUFY1, ZNF552, INO80B, NUP214, ENSG00000265257, HDDC3, PIERCE1, TPP2, PRKAR1B, STIM2, KLF6, FANCI, SLC52A2, ANKRD13C, ENSG00000273269, EPHB3, ACVR2B-AS1, RPL32, MGAT2, AL031432.3, ENSG00000279753, MISP, ENSG00000279259,
PAIP1, GOT2, ENSG00000255182, VAMP4, H2BC6, ZNF77, ATG101, RNH1, FLJ30679, PLEKHF2, ENSG00000239500, PIMREG, ENSG00000259641, SLC41A3, SCNN1G, C2orf76, LINC01844, SAYSD1, WFS1, YWHAH, ZMYM2, UBE2R2, AC051619.7, PEX19, AP1G1,
EPRS1, AP1G2, RPL5, AP000757.2, MMD, GMPPA, DAPK1, CAST, SH3BGR, HS1BP3, PPIE, PKDCC, TSC22D1, LINC02029, GOLPH3, MIR3143, IQCH-AS1, MARCHF2, C4orf46, CYRIB, ZSWIM6, C11orf71, ENSG00000230641, GABARAP, TMEM260,
RBM7, ENSG00000256591, USP36, MEN1, PUS1, PAWR, CEP70, MTREX, PPP1R13B, TMEM43, GARNL3, TMEM14B-DT, RFC2, PSMC2, TGFA, ENSG00000259285, RGMB, AFDN, C1orf21, DNTTIP1, P4HTM, CCT6A, MORC3, NGRN, TMEM30A-DT,
ETV3, ZNF845, TBC1D2, TNRC18, AC245014.3, HMG20A, TMEM18, IZUMO4, TNFRSF11A, ENSG00000280426, STAU1, SERF2, PAK2, SNORD13, NKAIN4, ZNF277, GNG4, LINC03146, GSK3B-DT, UBL3, ZNF618, MIB2, MIF4GD, RING1, SUPT5H,
WDR35, SHROOM1, HECTD4, HMGN4, MIR3913-1, AFF4-DT, ENSG00000258404, LINC02168, PHKB, ENSG00000259784, RFC5, PRELID3BP5, AIRIM, GEMIN5, BRI3, TAB2, NFE2L2, DNAAF8, EFTUD2, SHPK, PPP3CA, BCAP29, ENSG00000261553, SNAI3-AS1, AC079949.2,
KDM8, TAGAP-AS1, DST, ACTR3C, AMDHD2, MANBAL, NOP56, SRGAP3, NUDCD3, C1orf35, LNCATV, ANLN, NOL11, PLEKHJ1, PPM1B, POLR3B, WNT11, SNX29, SOD2, HOXB9, RAD54L, WNT10A, PKP4, ELP3, ABHD14B,
BMP1, RNF14, RPAIN, UBR5, RPSAP31, GART, ERBIN, ARHGAP29, GALNT10, GNPDA1, KANK2, S100A11, ATAD3B, TIMM17A, SNAP47, CCDC194, SNHG20, CHTOP, ADK, ZBTB45, MKS1, ENSG00000245910, ENSG00000272104, TSPAN10, DPP9,
VWA5B2, FMO5, ENSG00000267140, ZNF169, CDC37, GLI1, RNF6, OSGEPL1-AS1, BLM, SPRYD4, GET1, POLA1, SLC39A8, FOXJ3, GHET1, ENSG00000227799, GLT8D2, RPS16, SLC25A11, PATL1, STPG1, GUCD1, CDC42EP3, VPS72, NABP2,
KNL1, RRP15, BCAS4, AZIN1, HDAC4-AS1, AC116036.2, LOC101928053, ENSG00000272192, SPRY2, HNRNPM, MTLN, SLC37A3, PCDH9, ZMPSTE24, ENSG00000277524, ATP6V0B, ENSG00000253172, CTU2, GPHN, AP3S2, SECISBP2, ENSG00000260608, HNRNPU, CLPTM1L, IGHMBP2,
CDC123, CWC27, ZNF343, APOL2, PSMD6, BMP8A, PRDM11, MUTYH, ETFRF1, GUF1, ENSG00000254929, NEK1, CHTF8, QTRT1, C1orf74, SCAF1, FANCD2, ILF3-DT, AADAT, BBS2, LGALS3, ERP29, TRPT1, ZNF791, SREK1,
SLC35B1, SAT2, EIF4EBP1, PPWD1, IL1R2, MESD, CRLF3, AC100778.3, E4F1, ZBTB44, SELENOW, NEK10, FOXO3, UQCRC2, ENSG00000262879, NUS1, GORASP2, ATP2C1, MICU2, POLR3H, PPP6R3, GSK3B, AC004839.2, CIAPIN1, LAMB2,
PFDN5, ANKRD55-AS1, SLC27A1, LINC02851, CPNE8, FOXA2, ENSG00000224032, MAPKAPK5-AS1, RPP38, SRSF10, RPUSD1, AL353708.3, GUSBP11, RN7SKP192, UQCC4, SELENOH, ERI2, NOS3, MIX23, DTX4, CPLANE2, VDAC1, TUBA4A, KAT6B, ENSG00000263020,
RASGRF2, GOLGA7, HOXA4, ENSG00000226419, FAAH, ENSG00000214796, HINT1, ELL2, BMP8B, AC074044.1, IDUA, CCSER1, DDX59, CREB3L4, GCH1, C2CD5, SPACA6, NEAT1, DNAI7, PRELID3B, VAPA, ENSG00000230530, ARHGEF37, STEAP2, SAMM50,
SNORD12C, QTMAN, SPECC1L, ZNF410, COMMD6, TIMCC, B2M, TTBK2, NDUFAF5, IFT140, SLBP, TMEM242, OTUD3, AC008763.1, ARHGEF1, RNU6-92P, RASAL1, AC133552.5, AC026740.1, TTLL11, MACROH2A1, SGK3, WBP4, FAM131A, ANKS6,
ALCAM, INTS14, FBXO7, CNOT3, USP48, RPL7L1, MAP2K1, HABP4, ENSG00000196295, MRPS31, KIAA0825, STXBP2, SCAP, ZMIZ2, MAST2, SNHG12, ENSG00000243766, SACK1H, CTSD, CCNB1, ZNF561-AS1, RAD51D, CUTA, METTL26, FRMD5,
ENSG00000269139, DENND6A, ARMC10, PMP22, AP000347.2, AC027307.1, ZNF562, AP003419.3, ARIH2, TMEM175, ENSG00000141979, ITGB3BP, NAA30, PMPCB, CDC16, SEPSECS, ENSG00000188365, AC008572.1, SLC5A3, USP34-DT, KAT5, MIF4GD-DT, IQCE, GTPBP3, PDAP1,
ZCWPW1, THBS2, TAFA2, ENSG00000259595, SH2B1, KIAA0232, ZCCHC10, PNPLA6, JMJD1C, MLEC, SEPTIN2, FBXO31, CASP9, TBX10, PDGFA-DT, ACTG1P25, RN7SL1, STAP2, ELOA-AS1, ZNF34, ENSG00000256861, AC015813.1, DDX47, CLP1, EGR1,
AL357127.1, UCHL3, SNORD118, NEO1, FAM168B, MCM7, GSE1, GALNT11, ATG10, MAML3, MRFAP1, MRPS31P5, CNBD2, DDX49, ENSG00000260729, PLA2G15, SNX5, PPIA, TYW5, NUP133, SPECC1L-ADORA2A, ZNF282, AFAP1L2, KIF14, KDSR,
INVS, SMIM32, PTPMT1, VAMP8, ANKRD13C-DT, HEMK2, ABHD17B, TRAPPC8, ELOC, BIRC6, GTF2A1, BMS1P4, LIMK1, ADPGK, HBP1, NXN, ELL, RABGEF1, CLEC11A, MECR, PLK2, ZHX1, CHRNB4, SEMA6B, WDR11-DT,
CILK1, SEPTIN7-DT, BRAF, AP000769.2, IBA57-DT, ENSG00000234350, KMT2C, STK17A, THOC3, ENSG00000255663, ENSG00000182912, TMEM134, CRTC3-AS1, RIN1, ANKRD31, HAUS2, TPST1, UBE2D1, IQSEC1, LOC101928994, CZIB, DENND1A, RIOK1, AP5Z1, SINHCAF,
SP4, ACSL3, GCOM1, ENSG00000156273, ENSG00000227790, IGSF8, CCNYL1, ENSG00000259498, NMNAT1, JPT2, SEMA4A, SEC14L1, PLS1, OVOL1, OCLN, AC008406.3, SUMO2, AC010761.5, HACE1, SKIL, RPL7A, PHF21A, ENSG00000234509, ENSG00000269859, LRRC8D,
ATP2A2, THBS3-AS1, ENSG00000196605, NCOR2, PPDPF, ZNF165, SIRAL1, NDUFA10, SNRPF, LRATD2, C21orf91, EOLA2-DT, NOX5, SLC24A1, ENSG00000233975, SGPL1, LRRC37A3, KIF9, VEGFA, PDCD10, COIL, SESN1, RABGGTA, H4C3, DSCAML1,
HMGN2, SERINC1, ENSG00000226580, LMBRD1, ALG10B, USP42, YWHAE, UHRF1, PHF5A, RWDD2B, ENSG00000255073, CAMK2N1, FADS1, RSRC1, METTL25, ANP32B, SERINC5, PRDX4, INTS5, CAT, DYNLL1, ANKRD54, RCC1, C6orf132, EXOC2,
ENSG00000283580, DHX29, PCBP1-AS1, BMI1, PHF3, OSTF1, ENSG00000198948, VCF2, MRPS2, SPG21, QSOX1, FGGY, ZNF701, H4C2, DYNC2H1, ENSG00000228432, MANF, DMRTB1, RN7SKP175, PDK3, EIF3B, NABP1, PPFIA1, MDH1, B4GALT7,
ENSG00000197943, ENSG00000255517, EHD1, LRRC37A5P, CPEB2-DT, CASP8, RAD23B, PRR36, FAM162A, SWT1, PHF6, AC025766.1, USPL1, ORC4, UGDH-AS1, MECOM, CCN5, GON4L, GLCCI1, PYROXD2, ERAP1, AC010976.1, ENSG00000261423, ENSG00000242337, ENSG00000275198,
VARS1, C8G, RERE, MYOM3, AP001363.2, RRP1, SP8, RPL7L1P8, HSDL2, SLC25A51, ENSG00000247699, CHRNA7, H2BC12, ENSG00000232104, CPSF2, INKA2, GOLGA1, RIMOC1, H3C12, KLHL13, HAX1, TFDP1, IL1RAP, MARS1, FAM81A,
CCDC83, C9orf43, ACTN1-DT, AC112220.2, C7orf25, MFF-DT, UNC5B-AS1, LRRC42, ENSG00000282527, FOXQ1, ENSG00000254732, FDX2, PKM, GUSB, PLAA, GSTO2, RIF1, ST3GAL2, MAST1, EXTL3, CEP295, LTBR, RNF114, EIF2S2, ZNF775,
SPINK2, BUD13-DT, ZNF213-AS1, LRP5L, VSIG10L, DLGAP5, MNT, TPRA1, ZBTB25, MAL2, TOGARAM1, MEIS2, ATXN2L, H4C13, STX16-NPEPL1, KDM6A, TLL2, SYP, BRK1, ENSG00000244036, RACK1, ARL16, BEND6, MRPL45, PURG,
ENSG00000258674, ENSG00000271099, SNRPA1-DT, SEPTIN1, CSTF1, FKBP10, RARS1, SMAP2, TMEM191A, CHD2, ESS2, RAB8A, FUT8, ATP6V0A2, F3, WDR18, NUDT5, ENSG00000176933, NUB1, COQ10A, ERLIN2, ISG20L2, TMEM170B, BRF2, RAD52,
APH1B, ENSG00000269755, ENSG00000279613, MYO5B, PRPF4, MIR4515, DDX19A-DT, TCF25, HNRNPH1, HBS1L, ALS2, LIMA1, GLOD4, ZNF830, MAP4K3, BAX, H2BC15, MPZL3, ZBTB26, ERCC6L2-AS1, NME1-NME2, ARMC7, ENSG00000272617, ERMARD, LYPLA1,
MEMO1, ENSG00000258658, TPRN, MDFI, MMP15, AKAP9, AFMID, ALG1, AC126696.1, ADAP1, FAAP24, SYNE3, PDK2, ANAPC1, EBAG9, SLC12A2-DT, FBXO42, DIP2A, GGCTP1, TLE1, LOC101928965, ACOX3, LDHA, NPAS1, BLOC1S1,
ABHD16A, IFT80, PPP1CA, ZNF57, ZMAT3, AL392046.1, KPNB1, KDM5A, MIPEP, FBXO34, ENSG00000281501, SNX10-AS1, WDFY2, WDFY3-AS2, ENSG00000124593, JUNB, C9orf85, TERF2, PHLPP1, HDGF, LINC01465, MIR3936HG, ENSG00000231920, RBM17, HTD2,
RIC8B, BRI3BP, AK2, ENSG00000274381, CANX, MTPN, TK1, GINS3, RASGRP2, ENSG00000256028, RPL36AL, OTUD7B, FAM53B, KLHL35, LCORL, ASB6, EIF4EBP3, CDPF1, ARL2, APEH, KRT8, CCDC66, ACYP1, HDAC5, PRANCR,
PDGFA, EHHADH, ENSG00000260233, OTUD7A, MTTP, RBBP4, ABHD10, CSTB, CAPN7, ENSG00000279407, LFNG, MYL5, HSP90AA1, SCAMP1, ENSG00000235189, FUZ, SEPTIN7, ZBTB5, NCAPH, PAG1, UGDH, CIRBP, CEP170, FOXD3-AS1, PUS7,
CRACD, RPL18A, CALM2, RHBDD2, SELENOS, ENSG00000271853, AGGF1, PNMT, FAHD1, ARHGAP8, NKTR, CIB1, FLOT1, ANKFY1, POLR3G, UBL5, TMEM87A, ENSG00000279840, FCHSD2, RRAGC, SND1, SLC22A15, ATXN7L1, SLC35F5, GRK4,
TMX2, TIMM21, RHOF, RYR3, IFT25, OTULIN, DSG2, MRPL34, POC5, USP3-AS1, STAT3, RAP2A, ZNF23, AC004771.4, ACTG1, LINC00933, TULP3, ANKRD29, CTSH, DNAJB12, DNAJC10, PYCR2, ARL2BP, ATAD2, H2BC21,
ZBTB35, RESF1, NDUFC2, PSMC3, ORMDL1, TSLIG1, AHNAK, BMS1P1, CREM, ODAD1, COX4I1, RNF157-AS1, ENSG00000237301, PTPDC1, KLHDC9, SPINT2, STPG4, STXBP6, LLPH-DT, YIF1B, CDK4, RAB37, FAM228B, ERGIC1, ENSG00000271443,
PLK1, SENP1, Y_RNA, CAPS2, TTC33, ENSG00000215878, FBXW4, EPS15, MICAL1, ARK2N, IGF1R, AIPL1, COPS8, EEF2K, ZNF518A, LINC00466, SPRY4, MITF, TOE1, RPL36, DDX51, LARS2, NEURL2, MTCH1, TIPIN,
PABPC1, LNCOC1, SNX30-DT, UBAP1, NCOA6, AL118558.3, SHH, EMC3, BAIAP3, ZBTB2, TRAF4, CCDC142, ENSG00000267986, SRCIN1, SVIP, LRRC78P, WDR25, PBX1, EIF4H, TBC1D19, LOC100507053, MRPL13, TACC2, NUDT22, CDC50A,
VCPKMT, TPD52, AC004908.2, EID2B, PARK7, GTF3C4, LINC02985, RBMS1, PDIA5, RGCC, B4GAT1-DT, CEBPZ, H3-3B, ARID3B, TGOLN2, SAP18, SLC39A3, RAB1A, ZNF800, RINT1, ENSG00000261304, AC008750.5, MFSD11, ZNF324, MAX,
RPL29, PPP3CA-DT, DOCK5, RNU1-108P, THAP4, MLLT1, LOC107984399, RAB33B-AS1, KIAA1586, NAPRT, AL353771.1, PRKN, FRA10AC1, CXXC5, KCNIP2, DDX17, H3C10, COPS9, NTMT1, SRCAP, CATSPERG, BUB1B, PSMD12, ENSG00000252211, SFT2D1,
STT3A-AS1, NUMBL, CYCS, AL136131.3, HSF2BP, STX18, RNF187, AC010997.3, NOP10, APOLD1, PATL2, MAP2K3, MPHOSPH10, TRIAP1, ZNF594, INO80B-WBP1, BRD2, SYPL1, ENSG00000238166, HTR5A, STX6, ENSG00000282682, U2AF1, C17orf67, NET1,
MKNK2, NPRL2, WFDC3, RPL28, PITPNA-AS1, OAT, PPP1R12C, CEP85L, NT5C2, SUPT20H, MPND, PAICS, ENSG00000259943, CDC20-DT, ZNF709, CFAP92, CIC, UQCC5, WIZ, ZNF862, AC243585.2, PEPD, RNU11, SETDB2, SVBP,
TMBIM4, DOCK4, HAPSTR1, SLC25A4, CENPX, TMEM116, LNPEP, ENSG00000243479, UBE2D2, TMEM245, LINC00467, GLIPR1L2, TRIM3, ILK, HERPUD2-AS1, FAM151B, LRWD1, NFATC4, SEC22A, MIR6124, ANKH, STX3, PXK, GPR176, FAM193B,
HAUS7, TBC1D31, ENSG00000279086, ANAPC10, KEAP1, PARP6, RSU1, COA8, MCCC2, FKBP15, TMCC1, POU2F1, VPS36, MROH1, R3HDM2, RAET1L, TMEM184C, SNX13, DHRS13, AC106028.2, IARS2, MTMR10, DNAAF4-CCPG1, ZNF146, VPS33A,
C12orf76, HDLBP, SFR1, CPOX, ISLR2, GLT8D1, LCN15, TXNDC5, DIAPH1, CDKL3, TNNT1, KDM3A, SLC12A9, ENSG00000269921, ARPC5L, AC098934.4, MADD, ENSG00000180385, PIN1, RALGAPA1, LINC01348, AC132872.1, ASTILCS, KLK8, C16orf95-DT,
ENSG00000228175, NAT10, RPH3AL, GCLM, TAF5, TARS2, BLVRA, RTL10, KCNJ4, FADS2, BAG6, ZNF501, TMEM250, SLC2A1-DT, VARS2, OSER1, TBC1D8, NUCLEOLIN, PITX1, CYP26A1, XXYLT1, AC137590.2, FAM229B, DUS2, GAK,
GEM, ENSG00000272662, FAXC, PEX14, DIXDC1, CUX1, ACTB, BICD1, ULBP3, ENSG00000278013, AC118658.1, LEPROTL1, CPEB4, NPC2, AC023347.1, PRKAR1A, PRDM16, MRPL42, R3HDM2-DT, SRSF5, NIPA1, MSMO1, SSU72, TIMM8B, VIRMA,
GPATCH3, FIS1, SNRPD2, SGO2, MTA2, SOCS2, RGP1, VOPP1, RSPH14, RRAGC-DT, ENSG00000280161, N4BP3, MRPL1, CCDC162P, GTF2B, SLC35E3, CENPF, BDP1, SPAG7, ELAVL1, VPS9D1, SLC29A4, CHD9, HILPDA-AS1, UBE3A,
METTL15, ZNF497, STIM1, EIF3A, TTC4, TMEM62, DDX24, STYK1, SDF2L1, LOC124901405, TJP3, TDRD3, DDX56, WDR31, AC023790.2, UTP18, MYO1B, CBX5, NPEPPSP1, HJV, SARAF, SLC45A4, FAM216A, SECTM1, RAB5IF,
ENSG00000260031, UBE2D3, ENSG00000272772, KIF5B, ACVR1, MPST, ARHGDIA, RMP24, ATN1, TDRD7, HSPG2, P3H1, CDK5, BOD1, ZC3H7A, SNORA48, TASOR2, PITX2, SSX2IP, LOC100506235, PTPRE, OPLAH, ESRP1, EPC1-AS1, ASIC1,
DNAJC16, TMEM184A, IER5, SAP30L, SMARCD2, ENSG00000258957, NCKAP1, POLR3K, FGFR4, UPF3A, HNRNPAB, ARHGEF12, IMPDH2, FASTKD3, ENSG00000279491, GFER, AL021878.2, ZNF587B, YWHAG, RNF145, B9D2, CFAP68, DHCR24, KAZALD1-DT, EFHB,
IL17RB, METTL21A, FAM204A, TMUB2, SHB, LRIG2-DT, SEC13, EME2, AC242426.3, EPC1, MAP2, COX6A1, IGF2BP3, HEATR5A-DT, LAMP3, ENSG00000274874, ENSG00000278050, ARL4A, NDUFAF1, MCAT, PLEKHA8P1, TBX18, C6, ULK3, FAM21EP,
CRYBB2P1, SLC22A5, PLEKHG4, HERPUD2, EIF2B3, SH3BGRL2, BUD13, STRBP, ENSG00000272752, ACY1, ENSG00000279048, GAPVD1, LINC01426, EIF2D, PET117, FASTKD4, IHH, GPRASP3, PIGH, EIF5B, RNVU1-27, GIPC1, KHDC4, URGCP, ACTMAP,
RAB5A, ATG5, ANKRD27, POLR2D, NFKB2, DALRD3, E2F2, MAP3K13, JMY, OTULIN-DT, AC020910.5, HK3, MET, GBA1, FKBP1A, LINC03143, TVP23C, ENSG00000246250, LLPH, HMBS, LCA5L, SRSF9, PTS, OXSR1, ABCF3,
FAT1, ATRN, COPS8-DT, H2AZ2-DT, TBC1D15, EZR, B3GNT4, NFE2L1-DT, TMEM170A, CLASP1, RPS6KA1, IMP4, ABCG4, EXD2, ZSCAN30, BMS1P4-AGAP5, RPUSD2, HEXA-AS1, FCHO2, KMT2A, ENSG00000273184, AKAP7, RNVU1-19, HAR1B, AC114730.1,
MYCN, ENSG00000271991, COLEC11, RBM27, MBD6, ZFP91, ARID1A, ENSG00000279268, VMP1, LINC01124, MTRES1, MAP4K5, EEF1A1, OSR2, ZNF644, MAT2B, ATP5MF, AMZ2, FAM168A, MAP4, MPV17L2, ENSG00000213888, ENSG00000253720, VDAC3, AHR,
SRI, HCP5, TTLL4, YTHDF1, RPL31, CRYZ, PEX1, RPP14, AL357314.1, ENSG00000133961, PLK3, MRPL21, RSAD1, NRF1, ENSG00000260927, PARGP1, ATF7IP2, ARHGAP27P1-BPTFP1-KPNA2P3, MRPL16, LUC7L2, CFAP96, TBL1X, OTUD6B-AS1, SLAIN1, ETFA,
CD63, SIRT6, PRR14L, IL5, NOXA1, RSRP1, H4C11, PKIA, ICA1, EMC9, ARID2, INTS1, ZHX1-C8orf76, RSF1, CDC14B, GIGYF2, H2AZ2, SNHG28, FITM2, ENSG00000272645, ZNF133, TMEM128, MORF4L2, AGPAT5, ARID1B,
KBTBD8, EMC1, MADCAM1, NKIRAS2, MATN1, BET1, ZNF48, VWA8, THOC1, GGT7, DCAF8, ENSG00000253549, PADI2, MAPK9-DT, WRNIP1, HNRNPA1, NKD2, ANKRD13A, ZER1, GADD45A, LOC101929536, PCK2, EXOSC3, MFHAS1, FGFR1OP2,
BTF3L4, CXXC1, SYTL2, COG8, AGA, MAPK9, C17orf113, EPN3, LINC00620, ZFP36L1, MFSD6, TRAPPC9, GPANK1, TEX2, MOB3A, AC138207.4, ABCC3, NOTUM, LINC00240, SETD4, SOX9, ENSG00000259215, PRCP, ABI1, CEBPA,
MIR616, LOC105369167, H4C16, C1orf174, ABHD17C, UBR3, INKA1, CARNMT1, WSB2, MRFAP1L1, MAP3K5, MACC1, GPR199P, FBXW5, MAPK1IP1L, CTNNBL1, HNRNPL, KAT14, ENSG00000232504, TSSC4, ATG16L1, RCC2, OAZ2, EPDR1, SAMD5,
ZNF740, BCRP2, ALG3, TRIM59, YWHAB, AC079949.1, EOLA2, RPL23AP79, LRRC14B, HDHD5, ORC5, SMDT1, TRIM39, AL139246.5, AC008443.4, AVL9, OSBPL8, USP30, TARBP2, RTKN2, PCCA, ENSG00000116957, PRPF39, SIK3, NDUFV3,
MRPL46, TMEM182, ENSG00000278144, ITGA7, MBD5, CCND2, AC073314.1, SF3B6, ASB1, TBCEL, ZNF408, CLSPN, ENSG00000260213, ENSG00000227036, C15orf62, ANKMY2, TUBB2A, PGM2, ENSG00000257155, CAMLG, AC009126.1, RAB5B, LOC100652758, JHY, SSBP2,
SLC39A13, CDKN2A, ENSG00000251298, METTL4, WNK4, PRMT9, PPP1R35-AS1, STN1, TLCD1, IQGAP1, BCAS3, PPP4R3A, GCSH, AP001107.3, ENSG00000268858, AL031665.2, DBNL, CTNNBIP1, CDC42SE1, LIAS, ITFG2-AS1, PRKCZ, HERC5, TRIM33, TAF3,
PTCD1, DERL1, ZDHHC5, EP300, AC009309.1, LIMK2, CSAD, SAE1, PIGBOS1, TMEM50B, NAGPA, VDAC2, NFKBIZ, MRPL19, ARF1, C3orf80, ZDHHC11, CARS2, ZNF669, HOOK2, LRRC27, Z93241.1, RPS14, CELF1, UNC50,
TOPBP1, CAV1, RNASE11, PSEN1, AC024651.2, UBE2L3, CHD8, AC010327.5, NAF1, WRAP53, NECAB3, MAIP1, TTC32, DYNC1LI2, LOC100996437, ID2-AS1, MVD, AP4M1, USP15, SEPTIN7P13, LINC02747, AP4S1, CYB5D2, HSD11B1L, AL592295.4,
TMED1, WASHC2C, AP1S1, DGAT1, SMIM29, TSC22D4, SCAANT1, NUTF2, DHCR7, NDUFAB1, INTS6-AS1, FASTKD5, PHF19, ATP5MJ, MIR638, MRPL38, RAB6B, COPE, CNGA4, MBL1P, ZNF721, PDE6D, MIR4453HG, PIGT, CCT6P3,
AFF4, ITGA1, ENSG00000270604, RFX2, ENSG00000167774, SUDS3, ACBD4, COL6A4P1, SYNRG, CMTR2, COBLL1, ALKBH4, UBE2J2, CHRAC1, SCARNA16, PARP12, AK3, ABO, PRADC1, ENSG00000266929, PDK1, ALDH2, AP001267.2, ARF3, LRRC59,
TRIP13, TBCA, ENSG00000246263, TRNAU1AP, NDUFS7, TLR5, ENSG00000169084, RWDD3-DT, BX323046.1, AFTPH, SPRED1, ZNF271P, GID4, ETF1, DHX30, FMN1, BCL2L11, MAN1A2, DNAAF4, RAD21, NAA16, ENSG00000223475, DPCD, ADAMTS7P4, TMEM132A,
MYB, PSMD3, KANSL1, CATSPERD, MRPL40, LSM2, PIGW, LINC01133, ENSG00000234336, CNTROB, PITRM1, ZEB1, ALKBH3, FOCAD-AS1, KCNH7, CTDSPL2, PRELID2, CPSF3, SNORD55, UGT8, SERTAD2, CCNDBP1, VAPB, LRRC23, SPMIP4,
ENSG00000228043, PEX13, CCDC97, CHLSN, EIF3K, BUB1, ATP13A4, CLCC1, ZNF442, NDUFC2-KCTD14, LPXN, SSU72-AS1, LRRC57, ENSG00000264538, FOXP1, AC137630.3, FBXO16, ENSG00000257520, LINC00667, ING5, ABCF1, SYT12, NCEH1, TTC1, MPLKIP,
ROGDI, NPTN, C16orf95, ENSG00000253512, TRIM52, ENSG00000255992, SLC36A1, TBC1D32, PCSK6, MEF2A, XPO1, GMPPB, NFIB, PIP5KL1, DDX5, GPBP1, LSM4, NKAPP1, RABAC1, SLC25A23, PPARD, AC011445.2, ELP5, ENSG00000229947, ENSG00000263293,
EOLA1, EMILIN2, NDUFAF7, LONRF1, CKAP2L, STARD5, TEAD4, AC018730.1, PTGER4, USP27X-DT, FLI1, DVL3, NKAIN1, ZNF250, FBXL14, CRAT, RPLP2, TMEM115, LINC01970, CALML4, COMMD10, HSPA13, SS18L1, ENSG00000235151, ENSG00000137843,
GMPR, RPP38-DT, ZZZ3, ZNF843, PARG, AC016257.1, RND3, EEF1A1P23, SPECC1, TMEM18-DT, C11orf98, ZNF767P, SEMA6D, POLR2L, ANKRD63, ADGRF3, RWDD1, PINX1, ARMCX5, RAD51, CPNE4, NAA40, CAMK2D, INO80C, NLK,
CA5BP1, TOB2, ACAD9, U2SURP, UPF2, C5orf24, POLDIP3, ACTR8, TMEM126A, AC080013.5, ATP5F1E, IBA57, AL513314.1, NBPF1, UNK, DIP2B, MAGEF1, KRTAP10-8, REEP5, MANEAL, DIAPH1-AS1, ARFRP1, NDUFV2-AS1, CSK, NUP153,
ERMP1, HLA-DMA, MCTS2, ACTR10, DAGLA, CCDC183, GPATCH4, XRCC6, NUSAP1, LINC00540, TBX1, PSMB4, G3BP1, MIR5091, ENSG00000244560, AC025048.1, ZMIZ1, ABCA2, EIF4G2, SULF2, GLUD1, H2AC12, CYP2D6, SRSF2, CORO2B,
PPFIBP2, AP2A2, LTC4S, TPM1, FASTK, CCNL1, AC012313.9, IRF5, ADIPOR2, CCNG2, H4C5, SUN1, TAX1BP3, H2BC5, SH3GLB2, CGRRF1, MT2A, COBL, AL122008.1, ST3GAL4, ZNF770, PDSS2, SLC25A3, RNF157, ENSG00000272162,
MISO1, VTRNA1-2, TMEM121B, TICAM1, AL583722.2, KRAS, MEST, IQGAP2, MTHFR, ANKRD39, MSL3P1, AP1AR, PIGF, PTOV1-AS1, ODAD3, AL449423.1, SEPTIN7P2, RAB10, ZNHIT3, ZFYVE16, ENSG00000256206, AL160291.1, ENSG00000249898, NEDD4L, TMEM79,
SNAP25-AS1, FAM114A2, ENSG00000261067, AC020558.1, TRAK1, USP25, ENSG00000197536, SCARNA2, ENSG00000253445, SOD1, RCOR1, HEXIM1, MRPL44, TRIM56, OXTR, SLC2A1, DENND6A-DT, SPRED2, PAXBP1, PCNA, EEF1AKMT1, AC026191.1, HS6ST1, H2AC10P, RPTOR,
AZIN2, RAD9A, LDB1, RIOK2, FBRSL1, TMEM52, ENSG00000236318, C10orf143, UBE2Z, DECR2, RETSAT, STIM2-AS1, DNAJA2-DT, MAF1, DELE1, TRAF6, TRIM50, TMEM70, PUS10, EXD1, SMTN, RRM1, BIRC5, CEP95, FEM1B,
ASB7, ENSG00000236514, ENSG00000259060, ATXN3, FOXA1, AK1, REV1, ATXN1L, ZNRF2, GSTP1, MIR193A, ASAH2B, ENSG00000237879, RASGRP1, SYNGAP1, ENSG00000271918, CMC1, CCDC174, CFL2, SLC2A8, C6orf62, SEC22B, ENC1, MRPL32, TRIM47,
ENSG00000271040, POLR2M, C1orf21-DT, SACK1G, TRIM36, C4orf36, DPH7, ENSG00000237945, MAP1LC3B, PALB2, ALG5, YLPM1, EWSAT1, CRTAP, MAT2A, RNF43, LARS1, RPL8, NACA, BTN2A2, PARL, PLA2G4D, ENSG00000255139, SDE2, PKNOX1,
POLR2C, SNRPC, ENSG00000256646, LOC101927609, GNPTG, ENSG00000162840, PTPRK, ENSG00000260526, FBXO45, FAM222A, DDA1, HCG15, LTO1, PIGZ, HOXA7, GARS1, LOC101927344, RER1, AAGAB, ENSG00000120341, DICER1-AS1, RASA2, CITED2, ENSG00000279809, USP8,
RHOT2, HNRNPA2B1, LOC105370941, ZDHHC8BP, GGA2, CAPZA2, TAF5L, FRMD3, FBXL12, HIC1, PDCD6, NCBP2AS2, PRAG1, OBI1, ATL1, MTIF3, MCOLN1, C2CD2L, FDXACB1, TM9SF1, GNA12, KIF2A, PPP6R1, FZD1, CRADD,
SUGCT, PNPLA1, PPP5D1P, TOMM5, ZNF341-AS1, FOXN3-AS1, ABCA7, AC022509.4, KMT5A, ENSG00000267416, ESF1, AL592166.1, MXI1, UACA, ENSG00000273217, IGFL4, GALNT12, ATP6V0D1, CHAC1, RORA, TSLIG3C, PRPSAP1, RPLP1, FAM20B, RTTN,
MYZAP, MED26, SLC12A2, SUPT7L, TINCR, ENSG00000236677, FRS3, THUMPD1, KCTD2, CARD8-AS1, PVALEF, MIR194-2HG, ELP2, RPS15, ENSG00000231154, XPNPEP1, CIPC, KIAA1958, CA2, RBM27-POU4F3, KCNAB1, EDEM3, ENSG00000270562, HMGCR, TTC13,
GIN1, TSEN54, ZFYVE28, LOC101929488, TSEN34, LINC02247, KATNBL1, VPS4A, AC022007.1, LARGE1, BAP1, LENG8, OBSCN-AS1, AC093904.1, ALKBH2, ABCE1, PTPA, PPM1H, PRDM1, AC117394.2, SELENOK, RILP, ARRDC2, SCAMP1-AS1, ZNF444,
IQCH, IST1, CSNK1A1, SQOR, CCDC126, PA2G4, PRSS27, ENSG00000225138, HOMER1, ZNF280B, NUTM1, FNTB, SMKR1, OSBPL1A, GTF2IRD1P1, ENSG00000228801, U2SURP-AS1, CEMIP, TMOD3, AC090181.2, CLSTN1, CIDECP1, SACK1E, AL009181.1, DMTF1,
ENSG00000229582, LOC124903931, PPHLN1, TYW3, RMDN3, PELP1-DT, VIRMA-DT, ZNF511, AL137802.2, IDE, CRTC3, CYB5R4, NADK, STK10, MIR4292, TTC9C, PCM1, TVP23B, ZNF503, MYO18A, AL139099.4, KCNQ2, NSA2, ENSG00000272438, ENSG00000256825,
NOM1, KDM2A, STAU2, RCE1, ORC3, AC239800.2, SIRT2, SREK1IP1, ENSG00000233396, PTCH1, ACIN1, AP001160.2, NUP43, UBE2B, EIF2B1, WDR5, MND1, ENSG00000260101, MOB4, RPS17, POLR2J3-UPK3BL2, EIF1, IMPA2, ZNF821, TSTD3,
ZFAS1, RABL6, ENSG00000259577, AL513320.1, LONP1, TM9SF2, AC003991.1, MARCHF6, GCC2, AL513211.1, CSNK1G3, RPS24, HIVEP1, PSMA1, VAV2, AC015795.1, DRAM2, NVL, WDR74, RWDD3, ZNF565, DHCR7-DT, URB2, TMEM64, AP3S1,
BPTF, BNIP3L, ENSG00000228481, ZSWIM9, SNU13, LINC02846, UGP2, NFYB, ANKRD24, S100A14, SLIRP-OT1, IMMT, DPH6, DTD1, GSK3A, WRN, EIF3J-DT, PIK3CA-DT, GTF2E2, TLE5, INTS4, UTP4, RNF19A, C16orf46, ENSG00000272459,
GPX8, RANBP2, PYROXD1, PFDN4, RAB43, DMTF1-AS1, TENT4B, AC048341.2, KRT19, NPHP3, ARHGAP40, B4GALT3, VSNL1, ENSG00000237854, CYFIP1, EPCIP-AS1, METTL8, ARRDC3, WIPF2, CAB39L, ZNF425, GPT2, XYLT2, ENSG00000139323, BKGD,
PPP1R10, HNRNPH3, PCGF1, NR2F1-AS1, POLR2J4, PLSCR4, RBM42, ARHGAP22, USP12, LRRC8E, ZNF747-DT, CPSF4, ARHGEF28, COQ6, PIGB, HBEGF, HGS, AKR1D1, PYCARD, ENSG00000226465, ENSG00000268750, RUVBL2, AC068205.2, RPS6P17, EPS8,
RAB26, EOLA1-DT, DHFR, BCL6B, ANKHD1-EIF4EBP3, PKP2, GNB5, CNNM4, RFX7, TOMM7, ANKRD34A, H3C7, SLC44A2, SHARPIN, DMAP1, VILL, NUDT9, ENSG00000261884, FABP5P3, C1QL4, LAMB3, SUCLG1, RNF32, P4HA2, CYP51A1,
NELFCD, MIR1915, ENSG00000256030, SEPTIN9, ARL2-SNX15, ALYREF, DYRK3, TOR1AIP1, ERI1, AL356652.1, KIFBP, HUS1, ZNF641, RNF217, RIPK4, SNX1, INO80E, RABGAP1L-DT, NDUFAF3, JUND, RANBP3-DT, SLC16A9, APBA3, CFAP46, CEMIP2,
MIR5087, DNAJC2, THAP10, TP53, ENSG00000273432, MST1, PAFAH2, COX20, AL022313.2, VPS39, Z94721.1, NDUFV1, ATAD3A, RFX1, RPL22, AC142472.1, SMPDL3A, CEP57L1, ERP44, COMMD3-BMI1, AC020765.2, ZMAT2, MED11, MAP7-AS1, POLG-DT,
SERTAD3-AS1, RABGAP1L, GOSR1, REX1BD, B9D1, ADAT2, RUSF1-DT, PELO-AS1, GRAMD2B, ANKRD12, KCTD21, ANAPC4, LOC101929270, GBX1, MTDH, DYRK1A, SAMD4A, ZZEF1, DUSP12, TRUB1, EMC7, OSBPL11, RAPGEF3, HINT3, RCN1,
AATF, DVL2, TIMMDC1, FUT4, AC012358.3, STAM-DT, SACS, TPK1, ARHGAP5, TTC16, FBXL13, ARFGAP1, PCMTD1, SIDT2, PSMB9, DDIT4-AS1, ATP6V1H, GDAP1, ARV1, DDI2, SMYD5, DHRS4-AS1, DDIT4, PFN2, FUS,
CA11, MYRF, MRPS18C, CNOT6, CCS, NDUFA5, FRG1-DT, PRR13, KHK, CENPW, SERPINI1, AC104534.1, FOXN3, ENSG00000260342, FAM131B-AS2, ISY1-RAB43, H2AC16, BRD7, MINDY2-DT, SERPINB5, TXNIP, AC003101.2, CERS6, CZIB-DT, GDPGP1,
ENSG00000204055, DAB2IP, ENSG00000272679, TMEM266, CCNB2, YBEY, AC211476.2, DDX31, BRF1, SH3YL1, TMEM42, AL049796.1, ENSG00000279584, ATP5PO, AC073957.1, FKBP4, VGLL3, GET4, PGAP6, MTA3, PGLS-DT, STRN3, TUBB4B, PHF12, TMEM177,
MLST8, LMBR1, SCO1, FOXJ1, LINC01558, METTL5, GHR, ARL8B, AGBL5-AS1, MRPS30-DT, CDC73, CPNE7, ARIH1, TTI2, CSRNP2, HSBP1L1, EMG1-1, ARHGAP1, RNF26, ENSG00000245059, RAC2, BTBD10, KDM3B, AC145285.6, TGFBR2,
ABCA17P, PPIL4, ACADM, RAPGEF4, SLC27A4, EIF4A1, QPCTL, SPICE1, SMC5, ENSG00000254678, CCDC134, RNU12, EIF4E3, DICER1, ENSG00000260018, ZYX, DPP8, POLG, FLVCR1, ATIC, C1orf105, ENSG00000240790, AC005625.1, ANKHD1, ERICH1,
TIMM23B, SPATA20, AC090115.1, NSFL1C, POGZ, TEX51, MINCR, TMEM161B, WDR7, WDR6, TRIM2, AC073842.2, ENSG00000275646, AGPS-DT, MARK4, PRSS23, IRF9, BRWD3, ZNF460, C11orf68, TMEM184B, DNM1, KHSRP, CCNJL, RHBDD1,
MRPL36, ARRDC3-AS1, CCT8, ENSG00000234142, AC110769.2, SCAND1, AP3M2, TOMM20L, COG5, AL355001.2, RPL27A, LMNB1, CD300LG, TATDN3, TMEM135, ZNF511-PRAP1, EVI5, DNMT1, GLUD1P2, MPC1
